Posterior retinal neovascularization
Homo sapiens, Human Phenotype Ontology gene annotations

A type of retinal neovascularization that affects the posterior pole of the retina.

Identifier: HP:0007778
Synonyms: Neovascularization of peripheral and posterior retina; Posterior retinal neovascularisation
Parent terms: is a Retinal neovascularization

Genes with this phenotype in their diseases (1):
- CAPN5 (calpain 5): CAPN5-related vitreoretinopathy (OMIM:193235)
